# translation

Organism: Mus musculus
Source: miEAA, miRPathDB GO Biological process mature

microRNAs (11):
- mmu-miR-1946b
- mmu-miR-196a-5p
- mmu-miR-196b-5p
- mmu-miR-1a-3p
- mmu-miR-206-3p
- mmu-miR-222-3p
- mmu-miR-3080-3p
- mmu-miR-3092-3p
- mmu-miR-331-5p
- mmu-miR-511-5p
- mmu-miR-532-5p
